Organism: Gallus gallus
Source: Gene Ontology annotations
Aspect: biological process
Evidence codes: IBA biological aspect of ancestor; IEA electronic annotation

Genes annotated directly (4):
- MALSU1: involved in, IBA; IEA
- MTG1 (mitochondrial ribosome associated GTPase 1): involved in, IBA; IEA
- NSUN2 (NOP2/Sun RNA methyltransferase family member 2): involved in, IBA
- NSUN4 (NOP2/Sun RNA methyltransferase family member 4): involved in, IBA; IEA

Genes annotated directly: involved in, IEA (10):
MRM3, GTPBP10, RCC1L, NDUFAB1, FASTKD2, MRM2, DDX28, GTPBP6, DHX30, MTG2

GO term: mitochondrial large ribosomal subunit assembly
The aggregation, arrangement and bonding together of a set of components to form a mitochondrial large ribosomal subunit.
Identifier: GO:1902775
Synonyms: mitochondrial large ribosomal subunit formation
Parent terms: is a ribosomal large subunit assembly; part of mitochondrial ribosome assembly
